Organism: Candida dubliniensis CD36
Source: Gene Ontology annotations
Aspect: biological process
Evidence codes: IEA electronic annotation

Genes annotated directly (3):
- SEN15 (Sen15p): acts upstream of or within, IEA
- SEN2 (tRNA splicing endonuclease subunit): acts upstream of or within, IEA
- CD36_20110 (tRNA splicing endonuclease subunit): acts upstream of or within, IEA

GO term: tRNA splicing, via endonucleolytic cleavage and ligation
Splicing of tRNA substrates via recognition of the folded RNA structure that brings the 5' and 3' splice sites into proximity and cleavage of the RNA at both the 3' and 5' splice sites by an endonucleolytic mechanism, followed by ligation of the exons.
Identifier: GO:0006388
Parent terms: is a RNA splicing, via endonucleolytic cleavage and ligation; is a tRNA processing
